Norovirus GII/Hu/JP/2002/GII.P16_GII.17/Saitama/T87 VP1 (gene: VP1)
Homo sapiens, Enrichr library Virus-Host PPI P-HIPSTer 2020

Set type: human proteins that interact, or are predicted to interact, with a virus or viral protein
Resource: http://phipster.org/

Genes (33):
- AP2A1 (adaptor related protein complex 2 subunit alpha 1)
- APP (amyloid beta precursor protein)
- ATM (ATM serine/threonine kinase)
- BAG3 (BAG cochaperone 3)
- BRCA1 (BRCA1 DNA repair associated)
- CD8A (CD8 subunit alpha)
- CD8B (CD8 subunit beta)
- CSNK2A1 (casein kinase 2 alpha 1)
- EP300 (EP300 lysine acetyltransferase)
- FN1 (fibronectin 1)
- GRB2 (growth factor receptor bound protein 2)
- HSPA5 (heat shock protein family A (Hsp70) member 5)
- IGSF8 (immunoglobulin superfamily member 8)
- ITGA4 (integrin subunit alpha 4)
- LILRB1 (leukocyte immunoglobulin like receptor B1)
- MXRA8 (matrix remodeling associated 8)
- NPM1 (nucleophosmin 1)
- SFN (stratifin)
- SRC (SRC proto-oncogene, non-receptor tyrosine kinase)
- STAT1 (signal transducer and activator of transcription 1)
- STAT3 (signal transducer and activator of transcription 3)
- TERF2 (telomeric repeat binding factor 2)
- TRGV3 (T cell receptor gamma variable 3)
- TTN (titin)
- VCAM1 (vascular cell adhesion molecule 1)
- VHL (von Hippel-Lindau tumor suppressor)
- VPREB3 (V-set pre-B cell surrogate light chain 3)
- YWHAB (tyrosine 3-monooxygenase/tryptophan 5-monooxygenase activation protein beta)
- YWHAE (tyrosine 3-monooxygenase/tryptophan 5-monooxygenase activation protein epsilon)
- YWHAG (tyrosine 3-monooxygenase/tryptophan 5-monooxygenase activation protein gamma)
- YWHAH (tyrosine 3-monooxygenase/tryptophan 5-monooxygenase activation protein eta)
- YWHAQ (tyrosine 3-monooxygenase/tryptophan 5-monooxygenase activation protein theta)
- YWHAZ (tyrosine 3-monooxygenase/tryptophan 5-monooxygenase activation protein zeta)
